Organism: Homo sapiens
Source: ChEA3 tissue library, endocrine glands
Content: genes co-expressed with the factor in samples of this tissue

Co-expressed genes (300):
ILDR2, BICC1, IL31RA, NRAS, AC125634.1, IPO9, RP11-697E2.7, TFAM, SLCO1B3, C8orf88, RRP15, ABCA12, IQGAP3, OTUD6B, ARSL, ECT2, GRIN2B, ASAP1, PABPC1, CATSPERQ, DHFR, MSANTD3, NLGN1, SKA3, HAVCR1,
KIF11, DIAPH3, SOHLH2, IARS1, AXL, MGAT5B, KIF14, RRAS2, RAD51AP1, RFC4, RRP1B, FGF18, EXOSC9, PLEKHA3P1, TLL2, PAPPA2, MTFR2, GBX2, SLC20A1, PLK2, CYP27C1, RUMY2, HKDC1, NIBAN1, CDKN2A,
NCAPH, RP11-356M20.1, CIP2A, ASPM, PTPN14, FLG, ADAM11, AMMECR1, SIRPD, TRNP1, ARL4C, CPNE7, ZIC2, LHX4, CPA6, KIF20B, GCNT3, SLC17A3, SACK1D, PAICS, CEP55, MYC, DEPDC1, FIGN, BUB1,
UBASH3B, WDR43, CDCA7, GTF2H1, GALNT14, EXT1, RP11-49I11.2, HNF4G, RACGAP1, SLCO1B7, RP4-576H24.4, KPNB1, SLC1A5, FXR1, CENPF, UTP25, KIF18B, UTP23, TAF5, RP4-576H24.2, ALX4, TM4SF19, PKHD1, DNA2, ANLN,
TEDC2, RPL23AP24, CDCA2, CDCA4, TYMS, NCAPG, SMC4, PLK4, CCDC77, FBXO45, POLQ, TGIF2P1, RIT1, FOXM1, POLR3G, LBR, KIFC1, RP11-805F19.4, CH17-296N19.1, RP13-644M16.5, ARHGAP11A, SASS6, HS3ST3B1, SGO1, PRIM1,
CLCA3P, COA7, FOXD4L6, TMPO, NKX2-5, SLC23A1, CTD-3092A11.3, ESF1, RP11-564D11.3, INTS8, RP11-146E13.5, VIRMA, NUTM2E, PPRC1, TPX2, DDX21, TFAP2A, GGH, NEK6, RAD54B, ALPK2, CDC25C, KIF23, ELFN2, AC007040.11,
LY6K, SERTAD4, FXYD2, FANCI, MKI67, CH507-236L23.2, CH507-338C24.2, TPT1P5, PXDNL, AC009487.6, BCO1, BNC1, ANKRD33B, CASP8, EIF5A2, MYBL2, HNRNPA1P15, BASP1P1, POLR1G, RUMY3, PITX1, TM4SF18, SHCBP1, CCNA2, FLNA,
KAAG1, NUDCD1, HJURP, AURKB, KCNMA1, POP1, MTHFD2, CHORDC1, SP140, NCAPD2, SLC7A5, SRSF3, PYCR1, PADI3, WASHC5, RP11-195C7.3, PAX2, MCM2, TGS1, TAF2, SNX25P1, SDE2, PKM, MAD2L1, FGD1,
CSE1L, NOLC1, TTK, OSCAR, AC013444.1, UCK2, GINS1, MCM4, LRPPRC, BROX, IRAK1, LRRN4, TERF1, TAS2R2, GNL3LP1, BAIAP2L2, FIRRM, CNTF, AIMP1P2, ZIC5, ADM5, EIF3J, C18orf54, CUZD1, WWTR1,
NCEH1, FJX1, DDX18, DHX33, MTMR2, AC243687.1, ASS1P12, ELAVL1, PRKDC, SET, NOC3L, CCNB2, CDCA5, AURKAP1, CACNA2D4, TOP2A, RP11-381E24.1, NEK2P4, TFAP2C, HEATR1, ZC3HC1, RP11-96O20.4, CBX2, SLC6A20, S100A16,
PRR11, MTFR1, ENO1, FEN1, FOXD4, RP11-29O13.1, CENPE, BEST2, PRAME, IQCJ-SCHIP1, NYX, HRH1, SMC3, RP11-463D19.2, FBXO28, LUZP4, JPT2, SAPCD2, NHS, PLEC, LRP12, RP11-560O20.1, UHMK1, PKN3, SPRTN,
ZNF385D, B4GALNT1, ZWINT, VBP1, PIP5K1A, KRT81, C1QBP, HABP2, NUS1P2, KIF20A, ABCE1, RP11-49I11.3, CDCA8, SH3GL3, CCDC169-SOHLH2, IL20RB, MAP7D2, TTL, ADAMTS3, METAP1, OR2L2, OTC, CAMP, ATP6V1H, PTDSS1

Transcription factor: PAX6 (paired box 6)
